Organism: Mus musculus
Source: MSigDB 2026.2.Mm, Mammalian Phenotype Ontology

Members (27):
Oca2 Rps19 Bloc1s3 Hps6 Cbl Hps5 Myo5a Rps20 Lyst Ap3b1 Hps4 Hps1 Gnaq Krt2 Tyr Polh Nf1 Plau Mc1r Kitl Mitf Gna11 Rpl27a Gt(ROSA)26Sor Acd
Kit Slc24a5

Gene list: MP_ABNORMAL_OUTER_EAR_SKIN_MORPHOLOGY
any anomaly in a zone of skin that is part of an outer ear
Exact source: MP:0030530
